CHiP SOX2-18692474 (part 1 of 2)
Mus musculus, Enrichr library ESCAPE

Study: PMID:18692474
Set type: gene sets from embryonic stem cell studies: binding targets, perturbation responses, interactions and screen hits
Resource: http://www.maayanlab.net/ESCAPE/

Genes (3313):
0610025P10RIK, 1700013G24Rik, 1700030J22Rik, 1700071K01Rik, 1700102P08Rik, 1700109H08Rik, 2010305C02RIK, 2310022A10Rik, 2410137M14Rik, 2510009E07Rik, 2510039O18Rik, 2810408A11Rik, 3300002I08Rik, 37135, 40243, 40422, 40429, 40430, 4930474N05Rik, 4930519F16Rik, 4931406H21Rik, 6330500D04RIK, 6430706D22Rik, 9130023F12RIK, A430090L17Rik,
A4galt, A730055C05RIK, AA536743, Aanat, Aard, Aars1, Aasdh, Abca4, Abca6, Abca8b, Abcb8, Abcc1, Abcc4, Abcd3, Abcg1, Abcg2, Abhd11, Abhd14a, Abhd14b, Abhd4, Abl2, Abtb3, Acaa1a, Acad8, Acap1,
Acbd3, Acbd4, Accsl, Ackr4, Acly, Acot1, Acot13, Acot9, Acoxl, Acp5, Acp6, Acsbg2, Acsbg3, Acss1, Actc1, Actl7a, Actl7b, Actn1, Actn4, Actr1b, Actr3b, Actrt2, Acvr1b, Adam19, Adam23,
Adam5, Adamtsl1, Adamtsl4, Adap1, Adar, Adcy1, Adcy4, Adgre5, Adgrg5, Adgrv1, Adh7, Adipor2, Adnp, Adrb1, Adrb3, AF397014, Agbl4, Ager, Agfg2, Agmat, Ago1, Ago2, Agpat2, Agpat3, Agpat4,
Agpat5, Agtrap, Ahcy, Ahcyl2, Ahnak, Ahsa1, AI316807, AI413782, AI449175, AI450540, AI480556, AI481105, AI595406, AI597479, AI839735, AI841794, AI846148, AI987662, Aif1, Aire, Airim, AK122525, Ak5, Akap1, Akap12,
Akap19, Akirin2, Akr1c18, AL033314, Aldh16a1, Aldh1a2, Aldh2, Aldh3a1, Aldh3a2, Aldh4a1, Aldh7a1, Alg8, Alkbh8, Alox15, Alox5ap, Aloxe3, Alpk3, Alpl, Alyref2, Amacr, Amd1, Amd2, Amfr, Ammecr1l, Amotl2,
Amt, Anapc15, Ang2, Angpt1, Ank2, Ank3, Ankle2, Ankrd1, Ankrd10, Ankrd11, Ankrd13b, Ankrd17, Ankrd23, Ankrd34a, Ankrd35, Ankrd48, Ankrd52, Ankrd54, Ankrd6, Anks4b, Anln, Ano6, Anp32a, Anxa11, Ap2m1,
Ap3b1, Apba2, Aph1a, Apoa2, Apobec1, Apobr, Apoc1, Apoc2, Apoc4, Apoe, Appbp2, Aptx, Aqp11, Aqp3, Aqp9, Aqr, Arf6, Arhgap12, Arhgap17, Arhgap20, Arhgap10, Arhgap23, Arhgap24, Arhgap28, Arhgap8,
Arhgdia, Arhgef10, Arhgef10l, Arhgef12, Arhgef18, Arhgef19, Arid1a, Arid2, Arid3b, Arid4b, Arid5b, Arih2, Ark2n, Arl13b, Arl14epl, Arl15, Arl6, Arl4d, Arl6ip5, Armc10, Armc5, Armcx1, Arnt, Arrdc3, Arsa, Asah1,
Asah2, Asb1, Asb4, Ascc2, Ash2l, Asic5, Asns, Aspa, Astn1, Asxl1, Atat1, Atcay, Atf6, Atg101, Atg13, Atg14, Atg9b, Atl1, Atn1, Atosb, Atp11a, Atp1a1, Atp1a2, Atp1b1, Atp2a2,
Atp2a3, Atp2b2, Atp5f1d, Atp5mc2, Atp5pd, Atp6v1g3, Atp8a1, Atp8b2, Atp9a, Atpaf2, Atrx, Atxn1, Atxn2, Atxn7l1, Atxn7l3, AU016693, AU020772, AU022252, AU023871, AU024582, Aurka, Aurkc, AV340375, Avpi1, AW049765,
AW124722, AW146242, AW549877, AW551984, AW822216, Awat2, AY053573, B3galt4, B3GNT1, B3gnt7, B4galnt3, B4galt1, B4galt5, B4galt6, Bace1, Bach1, Bag1, Baiap2, Baiap2l1, Banf1, Banf2, Barhl1, Baz2a, Baz2b, BB014433,
BB146404, BC004728, BC006909, BC009118, BC011248, BC012278, BC013476, BC013481, BC013672, BC017133, BC018101, BC018462, BC019537, BC019943, BC021367, BC023744, BC024479, BC025462, BC026585, BC027231, BC027663, BC028528, BC030440, BC030477, BC030867,
BC031441, BC035537, BC037393, BC038822, BC039093, BC039632, BC043301, BC043934, BC048403, BC048507, BC048644, BC049715, BC052040, BC055107, BC055324, BC057022, BC057371, BC062109, BC065085, BC065112, BC066107, Bcar1, Bcas1, Bcat1, Bcat2,
Bcl2, Bcl2a1a, Bcl2a1d, Bcl2l11, Bcl2l14, Bcl3, Bcl6b, Bcl7b, Bcor, Bcs1l, Bdh2, Bdnf, Becn1, Bet1, Bhlha15, Bhlhe40, Bicra, Blcap, Blnk, Bloc1s3, Bmerb1, Bmf, Bmi1, Bmpr1a, Bmpr1b,
Bmx, Bola2, Bora, Borcs5, Borcs6, Bphl, Bpifc, Brca1, Brd10, Brd8, Brinp2, Brms1, Bsdc1, Bst1, Bst2, Btbd17, Btd, Btf3l4, Btn2a2, Btnl1, Btrc, Bub1, C130023O10Rik, C1qtnf9, C230071H18RIK,
C2cd5, C77370, C85492, Ca12, Ca13, Cabyr, Cachd1, Cacna1c, Cacna2d1, Cacnb3, Cacnb4, Cacng3, Cacybp, Cadm1, Cadm3, Calca, Calcoco2, Cald1, Calhm1, Calm1, Caln1, Caly, Camk2b, Camk2n1, Canx,
Capn1, Capn5, Capns1, Caprin1, Capzb, Card19, Carnmt1, Cask, Casp3, Casp9, Casq2, Cbarp, Cbx1, Cbx3, Cbx5, Cbx7, Cbx8, Cby1, Ccar1, Ccdc116, Ccdc12, Ccdc121, Ccdc124, Ccdc14, Ccdc150,
Ccdc158, Ccdc163, Ccdc171, Ccdc187, Ccdc28a, Ccdc30, Ccdc33, Ccdc34, Ccdc38, Ccdc60, Ccdc61, Ccdc63, Ccdc77, Ccdc83, Ccdc85a, Ccdc85b, Ccdc88b, Cckar, Ccl25, Ccn1, Ccn2, Ccnc, Ccnd3, Ccnt2, Ccp110,
Cct3, Cd109, Cd14, Cd160, Cd2, Cd200r1, Cd22, Cd24a, Cd2bp2, Cd300lg, Cd38, Cd47, Cd59a, Cd6, Cd68, Cd79a, Cda, Cdc14b, Cdc25a, Cdc42ep1, Cdc42ep3, Cdc42se1, Cdca3, Cdca4, Cdca5,
Cdca8, Cdh1, Cdh10, Cdh13, Cdh3, Cdh6, Cdk1, Cdk12, Cdk14, Cdk17, Cdk19, Cdk2, Cdk2ap1, Cdk5, Cdkl3, Cdkl4, Cdkn1b, Cdr2, Cds1, Cdsn, Cdx1, Cdx4, Cdyl, Cebpd, Cebpe,
Cebpz, Celf1, Celf3, Celsr3, Cemip2, Cenatac, Cenpa, Cenpl, Cenpm, Cep112, Cep164, Cep55, Cep68, Cep89, Cept1, Cerkl, Cfap119, Cfap20, Cfap263, Cfap95, Cfb, Cfh, Cflar, Cfp, Cgnl1,
Chchd10, Chchd2, Chchd2l2, Chchd3, Chchd4, Chd2, Chd6, Chd7, Chd9, Chi3l1, Chml, Chmp1a, Chmp4c, Chn2, Chrm4, Chst10, Chst8, Chtf8, Chtop, Ciao2a, Cic, Cidea, Cilk1, Cimap1a, Cimip3,
Cinp, Cisd1, Cish, Ckap2, Ckap4, Ckb, Cks1b, Clca4a, Clcc1, Clcn3, Clcn6, Cldn14, Cldn2, Cldn4, Cldn5, Clec11a, Clec12a, Clec2h, Clic1, Clip3, Clk1, Clk4, Cln3, Cln5, Clpb,
Clps, Clpsl2, Clptm1, Clrn1, Cma2, Cmas, Cmklr2, CML3, Cmtm5, Cmtm7, Cnga3, Cnih4, Cnn3, Cnot10, Cnot11, Cnot3, Cnot9, Cnpy1, Cnpy2, Cnst, Cntnap2, Coasy, Cobl, Coil, Col17a1,
Col4a1, Col4a2, Commd3, Commd4, Cops5, Cops6, Copz2, Coq10a, Coq2, Coq5, Coro2b, Coro6, Cox20, Cox4i1, Cox5a, Cox6b2, Cox6c, Cox7a1, Cox7b, Cox7c, Cox8a, Cpe, Cped1, Cplx1, Cpsf4,
Cpsf4l, Cpt1a, Creb3l2, Creb3l4, Creld1, Crip1, Crip2, Cripto, Crisp1, Crkl, Crmp1, Crocc, Crtac1, Cry1, Crygc, Crygd, Cryzl1, Csf2ra, Csn1s2a, Csn3, Csnk1e, Csnk1g2, Csnk2a1, Cspg5, Cspp1,
Csrnp1, Csrnp3, Csrp1, Cst3, Csta3, Cstf1, Cstf2t, Cstf3, Ctbp2, Gip, Ctdsp2, Cth, Ctnnal1, Ctnnb1, Ctsa, Ctsb, Ctsf, Ctsw, Cul4b, Cul5, Cwf19l2, Cxcl3, Cxcr4, Cxxc5, Cyb5a,
Cyp11a1, Cyp2c67, Cyp51, Cyth2, Cd300ld3, D030056L22Rik, D10627, D130043K22Rik, D14ERTD581E, D16Ertd472e, D630039A03Rik, Dab1, Dab2ip, Dad1, Dalrd3, Dapk3, Dapp1, Dars2, Daxx, Dbf4, Dcaf4, Dcdc2a, Dclre1c, Dctn2, Dcun1d3,
Ddah2, Ddc, Ddi2, Ddias, Ddit4, Ddit4l, Ddr1, Ddx17, Ddx19b, Ddx24, Ddx31, Ddx56, Ddx6, Dedd2, Def8, Defb1, Defb11, Defb38, Defb41, Defb48, Dele1, Dennd2a, Dennd2b, Dennd2c, Deptor,
Det1, Dgcr2, Dgke, Dgkh, Dgkq, Cit, Dhh, Dhrs7b, Dhx32, Dhx34, Dhx35, Dhx37, Dhx57, Dhx8, Dhx9, Diaph1, Dido1, Dip2b, Dixdc1, Dkk1, Dlc1, Dlg1, Dlgap2, Dlgap3, Dlgap5,
Dll1, Dll4, Dlx6, Dmac2l, Crp, Dmd, Dmkn, Dmtn, Dnaaf3, Dnah14, Dnai4, Dnai7, Dnajb6, Dnajc16, Dnajc6, Dnajc7, Dnase2a, Dnd1, Dnmt3a, Dnmt3b, Dnmt3l, Dock5, Dock7, Dock8, Dok2,
Dolpp1, Dpagt1, Dpep3, Dph3, Dpp4, Dpp6, Dppa2, Dppa3, Dppa4, Dppa5a, Dpy30, Dpys, Dpysl4, Dram1, Dram2, Drc3, Drc8, Dst, Dstyk, Dtna, Dtnb, Dtwd2, Dus1l, Dus3l, Dusp1,
Dusp10, Dusp12, Dusp6, Dvl2, Dync1i2, Dync1li1, Dync2i2, Dynlt4, Dyrk3, Eaf2, Ear14, Ear4, Ebf1, Ebf2, Ebi3, Echdc2, Ect2, Edn2, Eea1, Eed, Eef1a1, Eef1g, Eef2, Eef2k, Eef2kmt,
Efhb, Efhd2, Efna4, Efnb2, Efnb3, Efs, Egf, Egln3, Egr2, Egr3, Ehd1, Ehf, Ehmt1, Ehmt2, Ei24, Eif1, Eif1a, Eif1ad, Eif2ak2, Eif2d, Eif3l, Eif4a1, Eif4a2, Eif4e1b, Elavl1,
Elavl2, Elavl4, Ell2, Elmo1, Eloc, Elovl6, Elovl7, Emb, Emc8, Eml6, Emp2, Emsy, Enah, Enc1, Engase, Eno1, Enoph1, Enpp3, Enpp6, Entpd1, Epas1, Hlf, Epb41, Epb41l1, Epb41l3, Epb41l4a,
Epc1, Epc2, Epcam, Epha1, Epha4, Ephb1, Ephb4, Ephx2, Ephx3, Epn2, Epop, Eras, Ercc2, Ercc6, Erlin1, Ermp1, Erp44, Esam, Espn, Etaa1, Etfdh, Etfrf1, Etv1, Etv2, Etv4,
Etv5, Etv6, Evc, Evc2, Evi5l, Exoc3l, Exosc4, Exosc6, Ext1, Extl1, Eya1, Eya2, Ezh1, Ezh2, F13b, F2rl1, Faap24, Fabp1, Fabp3, Fah, Fam110b, Fam114a1, Fam131a, Fam13a, Fam13c,
Fam162a, Fam168a, Fam229a, Fam234a, Fam25a, Fam3c, Fam53b, Fam91a1, Fam98a, Fam98c, Farp1, Fasn, Fbf1, Fblim1, Fbln1, Fbp1, Fbxl12, Fbxl13, Fbxl19, Fbxl3, Fbxo15, Fbxo2, Fbxo22, Fbxo27, Fbxo31,
Fbxo32, Fbxo44, Fbxo47, Fbxo5, Fbxo6, Fbxo7, Fbxo9, Fbxw10, Fbxw9, Fdft1, Fem1a, Fem1b, Fezf2, Fgd1, Fgd4, Fgf15, Fgf17, Fgf4, Fgfbp1, Fgfr1, Fgfr2, Fggy, Fgr, Fhit, Fibp,
Fign, Fimp1, Fkbp4, Fkbp7, Fkbp8, Flacc1, Flad1, Flcn, Fli1, Flrt3, Flywch1, Flywch2, Fmc1, Fn1, Fnbp1, Fnbp4, Fndc1, Fndc3b, Fndc4, Folr2, Fos, Foxa2, Foxd1, Foxd2, Foxd4,
Foxj1, Foxp1, Foxr1, Foxred2, Fpr3, Frat1, Frat2, Frem2, Frmd5, Frmd6, Frrs1, Frs2, Fryl, Fscn1, Fsd1l, Fstl1, Ftl1, Ftl2-ps, Fubp3, Fundc1, Fut9, Fuz, Fv1, Rufy3, Fzd10,
Fzd2, Fzd3, Fzd5, Fzd7, Fzd8, G2e3, G6pc2, Gabarap, Gabarapl2, Gabra6, Gabrp, Gad1, Gad2, Gadd45a, Gadd45b, Gadd45g, Galnt2, Galnt9, Galr2, Gapdh, Gas1, Gas7, Gatb, Gba2, Gbf1,
Gbx2, Gcdh, Gclc, Gclm, Gcm1, Gcnt1, Gcnt2, Rgs16, Gdf3, Gdf5, Gemin7, Get4, Gfod1, Gfpt2, Gga2, Ggps1, Ggt5, Ghrh, Gid4, Gid8, Gimap4, Gimap9, Gipc1, Git1, Gja1,
Gjb3, Gjb4, Gjc1, Gldc, Gli2, Glod5, Glrx2, Gls2, Glt1d1, Gltp, Glud1, Gm1070, Gm1587, Gm1968, Gm4861, Gm5113, Gm525, Gm6999, Gm867, Gmeb1, Gmnc, Gna11, Gna13, Gnai2, Gnas,
Gnb5, Gng13, Gnl3l, Gnpnat1, Gnrhr, Golga7, Golph3, Golph3l, Got1l1, Gpa33, Gpaa1, Gpatch1, Gpatch3, Gpbp1l1, Gpc4, Gpc6, Gpkow, Gpn1, Gpr108, Gpr141, Gpr142, Gpr157, Gpr179, Gpr19, Gpr45,
Gprc5b, Gps1, Gpt2, Gpx2, Gpx4, Gpx7, Gramd1a, Gramd2b, Grap2, Grcc10, Grep1, Grhl2, Grik3, Grik4, Grm4, Grsf1, Gsap, Gsc, Gse1, Gsk3a, Gsn, Gspt1, Gsta3, Gsta4, Gstm3,
Gstm7, Gstp2, Gsx1, Gtf2a1, Gtf2f2, Gtf2i, Gtf2ird2, Gtf3c3, Gtf3c4, Gtf3c6, Gtpbp2, Gtpbp6, Gtse1, Gtsf1l, Gzf1, H1f1, H1f2, H1f3, H1f4, H1f5, H1f6, H2-Ea, H2ac10, H2ac11, H2ac12,
H2ac13, H2ac15, H2ac20, H2ac21, H2ac22, H2ac23, H2ac25, H2ac4, H2ac6, H2ac7, H2ac8, H2aj, H2al2a, H2ax, H2az1, H2bc11, H2bc12, H2bc13, H2bc14, H2bc15, H2bc18, H2bc21, H2bc22, H2bc26, H2bc27,
H2bc3, H2bc4, H2bc6, H2bc7, H2bc8, H3c1, H3c10, H3c11, H3c13, H3c14, H3c2, H3c3, H3c4, H3c6, H3c8, H3f3b, H4c1, H4c11, H4c12, H4c14, H4c16, H4c17, H4c2, H4c3, H4c4,
H4c6, H4c8, H4c9, H6pd, Hadh, Hal, Harbi1, Has3, Haspin, Hat1, Havcr1, Hbegf, Hbp1, Hbs1l, Hdac1, Hdac6, Hdac7, Hdac9, Hddc3, Heatr1, Heatr3, Hectd3, Heg1, Helb, Hells,
Helz, Herc4, Hes7, Hesx1, Hexa, Hexb, Hhip, Hif1an, Hinfp, Hip1, Hivep3, Hk2, Hk3, Hltf, Hmces, Hmgb1, Hmgb3, Hmgcr, Hmgn5, Hmgxb4, Hmmr, Hmox1, Hnrnpa2b1, Hnrnpdl, Hnrnpl,
Hnrnpr, Hnrnpu, Hoxa1, Hoxb1, Hoxb13, Hoxc13, Hoxc5, Hoxc6, Hoxd12, Hoxd13, Hps3, Hs3st3b1, Hs6st1, Hs6st2, Hsd17b1, Hsd17b11, Hsd17b14, Hsd17b3, Hsdl2, Hsf2, HSP110, Hsp90aa1, Hsp90ab1, Hspa12a, Hspa1b,
Hspb1, Htr1d, Htr3b, Hyal1, Hyal2, Hyal3, Iars1, Ice2, Id1, Idh2, Idh3a, Ido2, Idua, Ier2, Ier5l, Ifi30, Ifi35, Ifitm1, Ifitm2, Ifitm3, Ifitm6, Ifitm7, Ifnar1, Ifnar2, Ifng,
Ifngr2, Ifrd2, Ift172, Ift70a1, Iftap, Igf1, Igf2bp2, Igf2bp3, Igfals, Igfbp2, Igfbpl1, Igsf5, Igsf8, Il10, Il12b, Il17d, Il17rd, Il2, Il20ra, Il25, Il6st, Ilf3, Ilrun, Impa2, Impdh2,
Ina, Inava, Ing4, Inha, Inhbc, Inmt, Ino80, Ino80b, Inpp5j, Inppl1, Insl3, Rif1, Insm1, Invs, Ip6k1, Ipmk, Ipo5, Iqck, Ireb2, Irf1, Irf2bpl, Irx2, Irx5, Islr2, Itfg2,
Itga1, Itga5, Itga9, Itgav, Itgb3, Itgb8, Itpk1, Itpr1, Itsn1, Jag1, Jam2, Jam3, Jarid2, Jph3, Junb, Jup, Kank3, Kank4, Kansl1, Kat2b, Kat7, Kat8, Katnal2, Kazn, Kbtbd2,
Kbtbd8, Kcmf1, Kcna7, Kcnip2, Kcnj5, Kcnj6, Kcnj8, Kcnj9, Kcnk1, Kcnk5, Kcnn1, Kcnn2, Kcnq2, Kcnrg, Kcnt2, Kcnu1, Kctd2, Kctd3, Kctd4, Kctd6, Kdm2b, Kdm3a, Kdm3b, Kdm4c, Khdrbs3,
Kif11, Kif13a, Kif13b, Kif18a, Kif20a, Kif21a, Kif2c, Kif3a, Kif5a, Kifc1, Kifc3, Kirrel2, Kit, Kitl, Klf12, Klf2, Klf3, Klf6, Klf7, Klf9, Klhdc3, Klhdc7a, Klhl13, Klhl2, Klhl21,
Klhl26, Klhl28, Klhl34, Klhl5, Klhl7, Klk1b27, Mafa, Kmt2b, Kmt5c, Kncn, Kng2, Knop1, Krabd5, Krt12, Krt14, Krt42, Krt7, Krt9, Krtap13-1, Krtap5-5, Kti12, L1td1, L2hgdh, Lama1, Lamc2,
Lap3, Laptm4a, Laptm4b, Larp7, Lasp1, Lats2, Lce1d, Lcor, Ldb1, Ldhal6b, Ldhb, Ldhd, Ldlrad4, Lef1, Lefty1, Lefty2, Lekr1, Lemd1, Leng9, Leo1, Letm2, Letmd1, Lfng, Lgals2, Lgals9,
Lgr4, Lhfpl5, Lhpp, Lhx3, Lhx5, Lima1, Lims1, Lins1, Liph, Lix1, Lman1, Lman2, Lmbr1, Lmbrd2, Lmnb2, Lmtk2, Lmx1b, Lnpep, LOC100039945, LOC195531, LOC217066, LOC244556, LOC329575, LOC432723, LOC433182,
LOC433791, LOC433801, LOC434197, LOC545667, LOC547127, LOC620631, LOC626359, LOC629678, LOC634428, LOC638345, LOC664987, LOC665596, Lonp1, Lonrf1, Lonrf2, Lpar6, Lpp, Lrat, Lrch4, Lrig1, Lrp2, Lrpap1, Lrrc15, Lrrc2, Lrrc28,
Lrrc34, Lrrc36, Lrrc40, Lrriq4, Lrrn2, Lrrn4, Lrrtm3, Lsm10, Lsm2, Ltbr, Lurap1l, Luzp1, Ly6e, Ly6g6c, Ly75, Lypd3, Lypla1, Lyrm1, Lysmd3, Lzts2, M1ap, M6pr, Maco1, Macroh2a1, Mad1l1,
Mad2l1bp, Mafb, Maged1, Magi1, Magi3, Magoh, Magt1, Mak16, Mamdc2, Man1a, Manea, Map10, Map2k1, Gck, Map4k4, Gckr, Map6, Map7, Map7d1, Map7d3, Mapk12, Mapk15, Mapk1ip1, Mapk4, Mapkap1,
Mapkapk3, Mapkapk5, Ebf3, Marcks, Mars1, Mas1, Masp2, Mat2b, Matcap1, Matn2, Matn3, Mavs, Max, Mbd3, Mbtps1, Mbtps2, Mc1r, Mcf2, Mcf2l, Mcidas, Mcl1, Mcm10, Mcm3, Mctp2, Mcts1
